Organism: Homo sapiens
Source: Harmonizome dataset Tabula Sapiens Gene-Cell Associations
Set type: cell type
Association: gene-cell type associations by differential expression of gene across cell types
Measurement: gene expression by RNA-seq

Genes (100):
CXCR2, G0S2, ADGRG3, CSF3R, TNFRSF10C, OLAH, CMTM2, IL1R2, FCGR3B, CXCR1, BCL2A1, FCAR, PROK2, VNN2, ZDHHC19, FFAR2, FPR2, KCNJ2, MGAM, SLC26A8, AQP9, IFITM2, GCA, NAMPT, GNG10,
DGAT2, CD177, ADGRE2, MXD1, IL18R1, NLRP3, FPR1, IL18RAP, MCEMP1, DNAJC25-GNG10, ALPL, GLT1D1, PLEK, TTN, S100A12, SLC25A37, HAL, TREM1, LRG1, RGS18, TPM1, IL1RAP, CLEC4E, DYSF, VNN1,
HBA2, SLC8A1, HBA1, LRRK2, SLC11A1, S100P, CSTB, SAMSN1, MMP9, MYO1F, CSF2RB, PYGM, FCGR2A, KCNE1, GATM, GHRL, TMEM38A, ROM1, FCER1G, SLC22A1, ALOX5AP, APOC1, SORL1, CCNJL, LPCAT1,
S100A9, MLLT11, TSPAN2, MEGF9, NFE2, PADI4, ACP5, NECAB1, MYBPC3, IRAK3, AKR1B1, EMC10, MSRB1, CSTA, CCL18, NAIP, KCNJ15, S100A8, MNDA, NCF1, ECHDC3, NKX3-1, PPP1R12B, NEB, C1QB

Gene set: Lymph_Node-neutrophil
neutrophil from lymph node associated with CL_0000775 (Tabula Sapiens)
